Organism: Schizosaccharomyces pombe
Source: Gene Ontology annotations
Aspect: biological process
Evidence codes: IMP mutant phenotype

Genes annotated directly (1):
- crd1 (cardiolipin synthase/ hydrolase fusion protein Crd1;mitochondrial hydrolase, N-terminal portion of Crd1 fusion protein): involved in, IMP PMID:29958934

GO term: phospholipid homeostasis
Any process involved in the maintenance of an internal steady state of phospholipid within an organism or cell.
Identifier: GO:0055091
Parent terms: is a lipid homeostasis
